Organism: Canis lupus familiaris
Source: Gene Ontology annotations
Aspect: biological process
Evidence codes: IEA electronic annotation; ISS sequence or structural similarity

Genes annotated directly (4):
- RAB20 (RAB20, member RAS oncogene family): involved in, IEA
- RAB7A (RAB7A, member RAS oncogene family): involved in, ISS
- SLC4A7 (solute carrier family 4 member 7): involved in, IEA
- RAB39A (RAB39A, member RAS oncogene family): involved in, IEA

GO term: phagosome acidification
Any process that reduces the pH of the phagosome, corresponding to an increase in hydrogen ion concentration.
Identifier: GO:0090383
Synonyms: phagosomal acidification
Parent terms: is a intracellular pH reduction; part of phagosome maturation
